pentachlorophenol CTD 00006479
Homo sapiens, Enrichr library DSigDB

Set type: genes related to a drug: targets, kinase assay hits, perturbation signatures and literature links
Resource: http://tanlab.ucdenver.edu/DSigDB/DSigDBv1.0/

Genes (56):
- ADH7 (alcohol dehydrogenase 7 (class IV), mu or sigma polypeptide)
- ADH5 (alcohol dehydrogenase 5 (class III), chi polypeptide)
- KDM4A (lysine demethylase 4A)
- CYP1A1 (cytochrome P450 family 1 subfamily A member 1)
- CCR5 (C-C motif chemokine receptor 5)
- TRADD (TNFRSF1A associated via death domain)
- UGT1A10 (UDP glucuronosyltransferase family 1 member A10)
- CCL3 (C-C motif chemokine ligand 3)
- CRHR2 (corticotropin releasing hormone receptor 2)
- XRCC4 (X-ray repair cross complementing 4)
- CYP2E1 (cytochrome P450 family 2 subfamily E member 1)
- CSE1L (chromosome segregation 1 like)
- SULT1A1 (sulfotransferase family 1A member 1)
- USP1 (ubiquitin specific peptidase 1)
- VDR (vitamin D receptor)
- AHR (aryl hydrocarbon receptor)
- STAR (steroidogenic acute regulatory protein)
- ALDH1A1 (aldehyde dehydrogenase 1 family member A1)
- TDP1 (tyrosyl-DNA phosphodiesterase 1)
- CYP3A7 (cytochrome P450 family 3 subfamily A member 7)
- CRHBP (corticotropin releasing hormone binding protein)
- ERCC3 (ERCC excision repair 3, TFIIH core complex helicase subunit)
- HSP90AA1 (heat shock protein 90 alpha family class A member 1)
- PGR (progesterone receptor)
- ADH4 (alcohol dehydrogenase 4 (class II), pi polypeptide)
- CASP3 (caspase 3)
- NFE2L2 (NFE2 like bZIP transcription factor 2)
- CYP3A4 (cytochrome P450 family 3 subfamily A member 4)
- LTBR (lymphotoxin beta receptor)
- NAT1 (N-acetyltransferase 1)
- CYP19A1 (cytochrome P450 family 19 subfamily A member 1)
- XCL2 (X-C motif chemokine ligand 2)
- HSD17B4 (hydroxysteroid 17-beta dehydrogenase 4)
- GMNN (geminin DNA replication inhibitor)
- LYPLA2 (lysophospholipase 2)
- NR2E3 (nuclear receptor subfamily 2 group E member 3)
- TP53 (tumor protein p53)
- ADH1C (alcohol dehydrogenase 1C (class I), gamma polypeptide)
- RAD23A (RAD23 nucleotide excision repair protein A)
- NR1H4 (nuclear receptor subfamily 1 group H member 4)
- DNAJB4 (DnaJ heat shock protein family (Hsp40) member B4)
- ERCC4 (ERCC excision repair 4, endonuclease catalytic subunit)
- HPGD (15-hydroxyprostaglandin dehydrogenase)
- IL21 (interleukin 21)
- MCL1 (MCL1 apoptosis regulator, BCL2 family member)
- ESR1 (estrogen receptor 1)
- PLK1 (polo like kinase 1)
- TSHR (thyroid stimulating hormone receptor)
- CYP11A1 (cytochrome P450 family 11 subfamily A member 1)
- PPARG (peroxisome proliferator activated receptor gamma)
- HSD3B1 (hydroxy-delta-5-steroid dehydrogenase, 3 beta- and steroid delta-isomerase 1)
- SHBG (sex hormone binding globulin)
- CYP2B6 (cytochrome P450 family 2 subfamily B member 6)
- FOS (Fos proto-oncogene, AP-1 transcription factor subunit)
- CYP17A1 (cytochrome P450 family 17 subfamily A member 1)
- POR (cytochrome p450 oxidoreductase)
